Organism: Homo sapiens
Source: Harmonizome dataset GO Biological Process Annotations
Set type: biological process
Association: gene-biological process associations from curated gene annotations
Measurement: association by literature curation

Genes (16):
ATP8A2, BEST1, CACNA1F, CACNA2D4, CACNB4, CNGB1, EYS, GJA10, GNAT1, GNAT2, GRM6, RBP4, RGS9BP, RPE65, SDR16C5, TULP1

Gene list: detection of light stimulus involved in sensory perception
The series of events in which a light stimulus is received by a cell and converted into a molecular signal as part of the sensory perception of light. (Gene Ontology, GO_0050962)
Link: http://amigo.geneontology.org/amigo/term/GO:0050962
